# commissural neuron axon guidance

Organism: Homo sapiens
Source: Harmonizome dataset GO Biological Process Annotations 2025
Set type: biological process
Association: gene-biological process associations from curated gene annotations
Measurement: association by literature curation

The process in which the migration of an axon growth cone of a commissural neuron is directed to its target in the brain in response to a combination of attractive and repulsive cues. (Gene Ontology, GO_0071679)

Genes (10):
- NRP1 (neuropilin 1)
- NELL2 (neural EGFL like 2)
- NFIB (nuclear factor I B)
- VEGFA (vascular endothelial growth factor A)
- NCAM1 (neural cell adhesion molecule 1)
- ADAM17 (ADAM metallopeptidase domain 17)
- SMOX (spermine oxidase)
- RYK (receptor like tyrosine kinase)
- EPHB2 (EPH receptor B2)
- GDNF (glial cell derived neurotrophic factor)

Link: http://amigo.geneontology.org/amigo/term/GO:0071679
